Disease: Midline interhemispheric variant of holoprosencephaly
Species: Homo sapiens
Database: Orphanet rare diseases and associated genes
Description: Midline interhemispheric variant of holoprosencephaly (MIH) or syntelencephaly is a form of holoprosencephaly (HPE) characterized by non-separation of the posterior frontal and parietal lobes, normally-formed callosal genu and splenium, absence of the callosal body, normally-separated hypothalamus and lentiform nucleus, and frequent heterotopic gray matter.
Identifier: ORPHA:93926
Parent terms: is a Holoprosencephaly

Associated genes (15):
- STIL (STIL centriolar assembly protein): disease-causing germline mutation(s), PMID:29785796
- GLI2 (GLI family zinc finger 2): disease-causing germline mutation(s)
- PTCH1 (patched 1): disease-causing germline mutation(s)
- NODAL (nodal growth differentiation factor): disease-causing germline mutation(s)
- SHH (sonic hedgehog signaling molecule): disease-causing germline mutation(s)
- CDON (cell adhesion associated, oncogene regulated): disease-causing germline mutation(s)
- CRIPTO (cripto, EGF-CFC family member): disease-causing germline mutation(s)
- DISP1 (dispatched RND transporter family member 1): disease-causing germline mutation(s)
- FOXH1 (forkhead box H1): disease-causing germline mutation(s)
- FGF8 (fibroblast growth factor 8): disease-causing germline mutation(s)
- GAS1 (growth arrest specific 1): disease-causing germline mutation(s)
- ZIC2 (Zic family zinc finger 2): disease-causing germline mutation(s)
- SIX3 (SIX homeobox 3): disease-causing germline mutation(s)
- DLL1 (delta like canonical Notch ligand 1): disease-causing germline mutation(s)
- TGIF1 (TGFB induced factor homeobox 1): disease-causing germline mutation(s)
